# NOCODAZOLE

Organism: Homo sapiens
Source: Harmonizome dataset DGIdb Drug Targets 2026
Set type: drug
Association: protein-drug associations by data aggregation and curation
Measurement: association by data aggregation

A member of the class of benzimidazoles that is benzimidalole which is substituted at position 2 by a (methoxycarbonyl)amino group and at position 5 by a 2-thienoyl group. It is an antineoplastic agent that exerts its effect by depolymerising microtubules. (Chemical Entities of Biological Interest Ontology, CHEBI_34892)

Genes (24):
TUBA3D, NR0B1, TUBA1C, TUBB3, TUBB6, TUBB8, TUBA3C, TUBA3E, TUBB2B, TUBA4A, TUBA1B, TUBB4A, TUBB4B, TUBA1A, TUBB2A, HSPB1, TUBB1, TUBB, CREBBP, ATAD5, GMNN, CYP1A2, NFE2L2, AR

Link: https://dgidb.org/results?searchType=drug&searchTerms=NOCODAZOLE
